Organism: Caenorhabditis elegans
Source: WormEnrichr library GO Biological Process AutoRIF Predicted zscore
Set type: genes predicted for the term from their co-expression with genes already linked to it

Genes (200):
aat-5, abts-3, aex-3, aexr-3, amt-3, arrd-17, atln-2, C03H5.6, C26D10.6, cab-1, cah-6, cal-4, camt-1, ccb-1, cdk-14, cdka-1, ceh-18, cest-19, cha-1, ckr-2, clh-2, clip-1, cmk-1, cpna-5, daf-5,
dgk-1, dgk-5, DH11.5, dlk-1, dmsr-1, dmsr-8, dop-1, dop-2, dop-5, dyc-1, dyn-1, eat-4, egl-10, egl-19, egl-21, egl-8, exp-2, F07H5.4, F10E7.9, F19C6.3, F20D6.8, F21D12.3, F28E10.1, F32B5.7, F54E4.3,
F54G2.1, F58H1.7, flp-18, flp-7, frm-3, frm-8, gar-1, gar-2, gbb-1, gbb-2, gfrl-1, glb-24, glb-25, glc-3, gpa-7, gpcp-1, H01G02.3, H10E21.5, hda-4, hif-1, hlh-30, ida-1, ilcr-1, inx-1, jip-1,
jnk-1, jph-1, K05F1.6, K09E9.4, kcc-2, kcnl-1, kin-1, kin-2, kin-29, klp-4, klu-1, klu-2, kvs-3, lec-3, lev-10, lgc-39, lgc-50, lgc-56, lim-9, lin-14, madd-4, marc-5, mec-1, mef-2, mfsd-6,
mgl-2, mpz-1, nanp-1, ncs-2, ncx-2, ncx-4, nep-11, nep-2, nep-21, nep-26, nfki-1, nhr-1, nhr-40, nlg-1, nlp-1, nlp-13, nlp-14, nlp-18, nlp-55, nlp-8, npr-2, nrsn-1, nrx-1, nssp-60, nssp-70,
olrn-1, pde-1, pde-3, pde-4, pdf-1, pdf-2, pdfr-1, pghm-1, pitp-1, plc-1, pll-1, prhg-1, ptl-1, qui-1, rab-3, rbf-1, rgs-6, rhgf-1, rimb-1, rpy-1, rskn-2, saeg-1, sbt-1, seb-3, sem-4,
shl-1, sipa-1, slo-1, slo-2, sng-1, snt-1, snt-4, soc-2, sol-1, sue-1, sul-2, syd-1, T07F12.4, T12A7.2, T13H5.1, T28D6.4, T28D6.5, tax-6, tmc-1, tom-1, tpa-1, trk-1, trp-2, twk-17, tyra-3,
unc-1, unc-10, unc-103, unc-104, unc-13, unc-14, unc-17, unc-18, unc-2, unc-36, unc-41, unc-43, unc-49, unc-58, unc-64, unc-7, unc-79, unc-80, unc-9, VM106R.1, W05H12.1, xbx-5, Y43E12A.2, ZC581.9, ZK265.7

Set: protein catabolic process (GO:0030163)
